Disease: familial temporal lobe epilepsy 1
Species: Mus musculus
Database: Rat Genome Database disease ontology annotations
Description: A temporal lobe epilepsy characterized by autosomal dominant inheritance of partial seizures originating from the temporal lobe that are often accompanied by auditory symptoms and that has material basis in heterozygous mutation in the LGI1 gene on chromosome 10q24.
Identifier: DOID:0060748
Synonyms: ADLTE; ADPEAF; AUTOSOMAL DOMINANT EPILEPSY WITH AUDITORY FEATURES; Autosomal Dominant Lateral Temporal Lobe Epilepsy; Autosomal dominant partial epilepsy with auditory features; ETL1
Parent terms: is a autosomal dominant disease; is a temporal lobe epilepsy; is a sleep disorder
Evidence codes: IAGP association of genotype and phenotype; ISO sequence orthology

Genes annotated directly (4):
- Lgi1 (leucine-rich repeat LGI family, member 1): IAGP from MouseDO; ISO from OMIM; ISO from ClinVar PMID:11810107
- Grin2a (glutamate receptor, ionotropic, NMDA2A (epsilon 1)): ISO from ClinVar PMID:25741868
- Reln (reelin): ISO from ClinVar PMID:14515139
- Mical1 (microtubule associated monooxygenase, calponin and LIM domain containing 1): ISO from ClinVar PMID:25741868
